Disease: paroxysmal nonkinesigenic dyskinesia 1
Species: Xenopus tropicalis
Database: Alliance of Genome Resources disease annotations
Description: A dystonia that is characterized by attacks of dystonic or choreathetotic movements precipitated by stress, fatigue, coffee or alcohol intake or menstruation, and has material basis in autosomal dominant inheritance of heterozygous mutation in the PNKD metallo-beta-lactamase domain containing gene on chromosome 2q35.
Identifier: DOID:0090049
Synonyms: Dystonia 8; DYT8; familial paroxysmal choreoathetosis; Familial Paroxysmal Nonkinesigenic Dyskinesia; FPD1; Mount-Reback syndrome
Parent terms: is a autosomal dominant disease; is a choreatic disease; is a dystonia
Evidence codes: IEA electronic annotation

Associated genes (1):
- pnkd (PNKD, MBL domain containing): implicated via orthology, IEA based on PNKD (Hsa), Pnkd (Mmu)
